Blood Viscosity
Homo sapiens, Enrichr library PhenGenI Association 2021

Set type: genes mapped to variants associated with a trait
Resource: https://www.ncbi.nlm.nih.gov/gap/phegeni

Genes (22):
ALDH1A2, CCN4, CENPC, CYB5AP5, DPH6-DT, JRKL-AS1, MDGA2, MIR7848, MRPS35P1, MRPS36P1, NKAIN2, OR7K1P, POLR2M, RIPOR2, RNA5SP112, RNA5SP114, RNA5SP347, RPL18P8, RPL29P8, RPL7AP56, RPS23P3, ST13P2
